Phenotype: haploinsufficient (part 11 of 12)
Species: Saccharomyces cerevisiae S288C
Database: Saccharomyces Genome Database phenotype annotations
Description: The heterozygous diploid displays a decreased growth rate relative to a diploid that is homozygous wild type at that locus.
Identifier: APO:0000152
Parent terms: is a fitness
Child terms with annotated genes: haploinsufficient (NVP-BHS345) (21)
Aspect: observable

Genes whose perturbation gives this phenotype, continued:
- LCB2: null, heterozygous diploid, systematic mutation set PMID:29768403
- ROM1: null, heterozygous diploid, competitive growth, turbidostat growth in FPM medium, Relative growth score: -0.0078 PMID:22244311
- CAP1 (Cap1p): null, heterozygous diploid, competitive growth, turbidostat growth in FPM medium, Relative growth score: -0.0045 PMID:22244311
- PRP21: null, heterozygous diploid, systematic mutation set PMID:29768403
- SNU23: null, heterozygous diploid, systematic mutation set PMID:29768403
- APL4: null, heterozygous diploid, competitive growth, turbidostat growth in FPM medium, Relative growth score: -0.0045 PMID:22244311
- POL3: null, heterozygous diploid, systematic mutation set PMID:29768403
- SEN2: null, heterozygous diploid, systematic mutation set PMID:29768403
- SEC20: null, heterozygous diploid, systematic mutation set PMID:29768403
- CLC1: null, heterozygous diploid, competitive growth, turbidostat growth in FPM medium, Relative growth score: -0.0033 PMID:22244311
- NFU1: null, heterozygous diploid, competitive growth, turbidostat growth in FPM medium, Relative growth score: -0.0054 PMID:22244311
- YFR057W: null, heterozygous diploid, competitive growth, turbidostat growth in FPM medium, Relative growth score: -0.0121 PMID:22244311
- RAD53: null, heterozygous diploid, competitive growth, turbidostat growth in FPM medium, Relative growth score: -0.0052 PMID:22244311
- IRA2: null, heterozygous diploid, competitive growth, turbidostat growth in FPM medium, Relative growth score: -0.0071 PMID:22244311
- YLR339C: null, heterozygous diploid, competitive growth, turbidostat growth in FPM medium, Relative growth score: -0.0065 PMID:22244311
- LAA1: null, heterozygous diploid, competitive growth, turbidostat growth in FPM medium, Relative growth score: -0.0036 PMID:22244311
- FKS1: null, heterozygous diploid, competitive growth, turbidostat growth in FPM medium, Relative growth score: -0.039 PMID:22244311
- JIP3: null, heterozygous diploid, competitive growth, turbidostat growth in FPM medium, Relative growth score: -0.0036 PMID:22244311
- MOH1: null, heterozygous diploid, competitive growth, turbidostat growth in FPM medium, Relative growth score: -0.0046 PMID:22244311
- HOS3: null, heterozygous diploid, competitive growth, turbidostat growth in FPM medium, Relative growth score: -0.0066 PMID:22244311
- SAS5: null, heterozygous diploid, competitive growth, turbidostat growth in FPM medium, Relative growth score: -0.0027 PMID:22244311
- FAT3: null, heterozygous diploid, competitive growth, turbidostat growth in FPM medium, Relative growth score: -0.0046 PMID:22244311
- HEM25: null, heterozygous diploid, competitive growth, turbidostat growth in FPM medium, Relative growth score: -0.0036 PMID:22244311
- TIF6: null, heterozygous diploid, competitive growth PMID:15716499; null, heterozygous diploid, competitive growth, turbidostat growth in FPM medium, Relative growth score: -0.0059 PMID:22244311; null, heterozygous diploid, systematic mutation set PMID:29768403
- SEI1: null, heterozygous diploid, competitive growth, turbidostat growth in FPM medium, Relative growth score: -0.0063 PMID:22244311
- ACP1 (acyl carrier protein): null, heterozygous diploid, competitive growth, turbidostat growth in FPM medium, Relative growth score: -0.0054 PMID:22244311; null, heterozygous diploid, systematic mutation set PMID:29768403
- KNS1: null, heterozygous diploid, competitive growth, turbidostat growth in FPM medium, Relative growth score: -0.0029 PMID:22244311
- AAD6: null, heterozygous diploid, competitive growth, turbidostat growth in FPM medium, Relative growth score: -0.0059 PMID:22244311
- YOR282W: null, heterozygous diploid, competitive growth, turbidostat growth in FPM medium, Relative growth score: -0.0056 PMID:22244311; null, heterozygous diploid, systematic mutation set PMID:29768403
- PFA4: null, heterozygous diploid, competitive growth, turbidostat growth in FPM medium, Relative growth score: -0.0052 PMID:22244311
- RPB11: null, heterozygous diploid, competitive growth, turbidostat growth in FPM medium, Relative growth score: -0.013 PMID:22244311; null, heterozygous diploid, systematic mutation set PMID:29768403
- YCR087C-A: null, heterozygous diploid, competitive growth, turbidostat growth in FPM medium, Relative growth score: -0.0144 PMID:22244311
- BCH1: null, heterozygous diploid, competitive growth, turbidostat growth in FPM medium, Relative growth score: -0.0028 PMID:22244311
- RRP15: null, heterozygous diploid, competitive growth, turbidostat growth in FPM medium, Relative growth score: -0.0049 PMID:22244311; null, heterozygous diploid, competitive growth, conditions that mimic Phase I of a batch fermentation (equiv PMID:24040173
- TMA16: null, heterozygous diploid, competitive growth, turbidostat growth in FPM medium, Relative growth score: -0.0047 PMID:22244311
- FCP1: null, heterozygous diploid, competitive growth, turbidostat growth in FPM medium, Relative growth score: -0.0049 PMID:22244311; null, heterozygous diploid, systematic mutation set PMID:29768403
- RFA2: null, heterozygous diploid, competitive growth, turbidostat growth in FPM medium, Relative growth score: -0.0052 PMID:22244311
- IMA5 (oligo-1,6-glucosidase IMA5): null, heterozygous diploid, competitive growth, turbidostat growth in FPM medium, Relative growth score: -0.0038 PMID:22244311
- THI80 (thiamine diphosphokinase): null, heterozygous diploid, competitive growth, turbidostat growth in FPM medium, Relative growth score: -0.0042 PMID:22244311
- MCK1: null, heterozygous diploid, competitive growth, turbidostat growth in FPM medium, Relative growth score: -0.0054 PMID:22244311
- RPT6: null, heterozygous diploid, competitive growth, turbidostat growth in FPM medium, Relative growth score: -0.0095 PMID:22244311; null, heterozygous diploid, systematic mutation set PMID:29768403
- SKI6 (exosome non-catalytic core subunit SKI6): null, heterozygous diploid, competitive growth, turbidostat growth in FPM medium, Relative growth score: -0.0058 PMID:22244311; null, heterozygous diploid, systematic mutation set PMID:29768403
- SWT1: null, heterozygous diploid, competitive growth, turbidostat growth in FPM medium, Relative growth score: -0.0056 PMID:22244311
- GPN3: null, heterozygous diploid, competitive growth, turbidostat growth in FPM medium, Relative growth score: -0.0028 PMID:22244311; null, heterozygous diploid, systematic mutation set PMID:29768403
- EEB1: null, heterozygous diploid, competitive growth, turbidostat growth in FPM medium, Relative growth score: -0.004 PMID:22244311
- ADE17: null, heterozygous diploid, competitive growth, turbidostat growth in FPM medium, Relative growth score: -0.0031 PMID:22244311
- YKL222C (uncharacterized protein): null, heterozygous diploid, competitive growth, turbidostat growth in FPM medium, Relative growth score: -0.006 PMID:22244311
- ADY2: null, heterozygous diploid, competitive growth, conditions that mimic Phase I of a batch fermentation (equiv PMID:24040173
- ADY3: null, heterozygous diploid, competitive growth, turbidostat growth in FPM medium, Relative growth score: -0.0029 PMID:22244311
- GCD6: null, heterozygous diploid, systematic mutation set PMID:29768403
- RPL40A: null, heterozygous diploid, competitive growth PMID:15716499; null, heterozygous diploid, competitive growth, turbidostat growth in FPM medium, Relative growth score: -0.0316 PMID:22244311
- ADR1: null, heterozygous diploid, competitive growth, turbidostat growth in FPM medium, Relative growth score: -0.0027 PMID:22244311
- FMP30: null, heterozygous diploid, competitive growth, conditions that mimic Phase I of a batch fermentation (equiv PMID:24040173; null, heterozygous diploid, competitive growth, conditions that mimic Phase II of a batch fermentation (equi PMID:24040173
- THG1: null, heterozygous diploid, systematic mutation set PMID:29768403
- MIP1: null, heterozygous diploid, competitive growth, turbidostat growth in FPM medium, Relative growth score: -0.0059 PMID:22244311
- SPT5: null, heterozygous diploid, competitive growth, turbidostat growth in FPM medium, Relative growth score: -0.0054 PMID:22244311
- TES1: null, heterozygous diploid, competitive growth, turbidostat growth in FPM medium, Relative growth score: -0.0049 PMID:22244311
- MSL1: null, heterozygous diploid, competitive growth PMID:15716499
- SMX2: null, heterozygous diploid, systematic mutation set PMID:29768403
- NRK1: null, heterozygous diploid, competitive growth, turbidostat growth in FPM medium, Relative growth score: -0.0038 PMID:22244311
- YUR1: null, heterozygous diploid, competitive growth, turbidostat growth in FPM medium, Relative growth score: -0.0051 PMID:22244311
- RHO1: null, heterozygous diploid, systematic mutation set PMID:29768403
- PCL7: null, heterozygous diploid, competitive growth, turbidostat growth in FPM medium, Relative growth score: -0.0028 PMID:22244311
- RPN12: null, heterozygous diploid, competitive growth, turbidostat growth in FPM medium, Relative growth score: -0.008 PMID:22244311; null, heterozygous diploid, systematic mutation set PMID:29768403
- CSM1: null, heterozygous diploid, competitive growth, turbidostat growth in FPM medium, Relative growth score: -0.0116 PMID:22244311
- ATP16: null, heterozygous diploid, competitive growth, turbidostat growth in FPM medium, Relative growth score: -0.0049 PMID:22244311; null, heterozygous diploid, systematic mutation set PMID:29768403
- ALG14: null, heterozygous diploid, systematic mutation set PMID:29768403
- RPN5: null, heterozygous diploid, systematic mutation set PMID:29768403
- VPS70: null, heterozygous diploid, competitive growth, turbidostat growth in FPM medium, Relative growth score: -0.0037 PMID:22244311
- YNL319W: null, heterozygous diploid, competitive growth, turbidostat growth in FPM medium, Relative growth score: -0.0026 PMID:22244311
- MET4: null, heterozygous diploid, competitive growth, turbidostat growth in FPM medium, Relative growth score: -0.0025 PMID:22244311; null, heterozygous diploid, systematic mutation set PMID:29768403
- DBP1: null, heterozygous diploid, competitive growth, turbidostat growth in FPM medium, Relative growth score: -0.0034 PMID:22244311
- YBR064W: null, heterozygous diploid, competitive growth, turbidostat growth in FPM medium, Relative growth score: -0.004 PMID:22244311
- KIP1: null, heterozygous diploid, competitive growth, turbidostat growth in FPM medium, Relative growth score: -0.004 PMID:22244311
- PGA3: null, heterozygous diploid, competitive growth, turbidostat growth in FPM medium, Relative growth score: -0.0042 PMID:22244311
- YGR190C: null, heterozygous diploid, systematic mutation set PMID:29768403
- SSM4 (E3 ubiquitin-protein ligase SSM4): null, heterozygous diploid, competitive growth, turbidostat growth in FPM medium, Relative growth score: -0.0032 PMID:22244311
- YJU2: null, heterozygous diploid, systematic mutation set PMID:29768403
- YDL016C: null, heterozygous diploid, systematic mutation set PMID:29768403
- BRL1: null, heterozygous diploid, systematic mutation set PMID:29768403
- ATG14: null, heterozygous diploid, competitive growth, turbidostat growth in FPM medium, Relative growth score: -0.0044 PMID:22244311
- UBX2 (Ubx2p): null, heterozygous diploid, competitive growth, turbidostat growth in FPM medium, Relative growth score: -0.0074 PMID:22244311
- BCD1 (Bcd1p): null, heterozygous diploid, systematic mutation set PMID:29768403
- SRS2: null, heterozygous diploid, competitive growth, turbidostat growth in FPM medium, Relative growth score: -0.0044 PMID:22244311
- GSH2: null, heterozygous diploid, competitive growth, conditions that mimic Phase II of a batch fermentation (equi PMID:24040173
- SLD3: null, heterozygous diploid, competitive growth, turbidostat growth in FPM medium, Relative growth score: -0.0042 PMID:22244311; null, heterozygous diploid, systematic mutation set PMID:29768403
- GPT2: null, heterozygous diploid, competitive growth, turbidostat growth in FPM medium, Relative growth score: -0.0057 PMID:22244311
- YIL067C: null, heterozygous diploid, competitive growth, turbidostat growth in FPM medium, Relative growth score: -0.0041 PMID:22244311
- MRK1: null, heterozygous diploid, competitive growth, turbidostat growth in FPM medium, Relative growth score: -0.0035 PMID:22244311
- PRM8: null, heterozygous diploid, competitive growth, turbidostat growth in FPM medium, Relative growth score: -0.0051 PMID:22244311
- NTE1: null, heterozygous diploid, competitive growth, turbidostat growth in FPM medium, Relative growth score: -0.0061 PMID:22244311
- AGC1: null, heterozygous diploid, competitive growth, turbidostat growth in FPM medium, Relative growth score: -0.0169 PMID:22244311
- ESF2 (RNA-binding ATPase activator ESF2): null, heterozygous diploid, systematic mutation set PMID:29768403
- RPS28A (40S ribosomal protein eS28 RPS28A): null, heterozygous diploid, competitive growth, turbidostat growth in FPM medium, Relative growth score: -0.0032 PMID:22244311
- NEJ1: null, heterozygous diploid, competitive growth, turbidostat growth in FPM medium, Relative growth score: -0.0051 PMID:22244311
- YGR237C: null, heterozygous diploid, competitive growth, turbidostat growth in FPM medium, Relative growth score: -0.0047 PMID:22244311
- RML2: null, heterozygous diploid, competitive growth, turbidostat growth in FPM medium, Relative growth score: -0.0032 PMID:22244311; null, heterozygous diploid, competitive growth, conditions that mimic Phase I of a batch fermentation (equiv PMID:24040173
- DSC3: null, heterozygous diploid, competitive growth, turbidostat growth in FPM medium, Relative growth score: -0.0053 PMID:22244311
- MTD1: null, heterozygous diploid, competitive growth, turbidostat growth in FPM medium, Relative growth score: -0.0022 PMID:22244311
- YDR417C: null, heterozygous diploid, competitive growth, turbidostat growth in FPM medium, Relative growth score: -0.0379 PMID:22244311
- YMR193C-A: null, heterozygous diploid, competitive growth, turbidostat growth in FPM medium, Relative growth score: -0.0054 PMID:22244311
- SUI3 (translation initiation factor eIF2 subunit beta): null, heterozygous diploid, competitive growth PMID:15716499; null, heterozygous diploid, competitive growth, turbidostat growth in FPM medium, Relative growth score: -0.0165 PMID:22244311; null, heterozygous diploid, competitive growth, conditions that mimic Phase I of a batch fermentation (equiv PMID:24040173; 1 more
- YGR210C: null, heterozygous diploid, competitive growth, turbidostat growth in FPM medium, Relative growth score: -0.0053 PMID:22244311
- KIN3: null, heterozygous diploid, competitive growth, turbidostat growth in FPM medium, Relative growth score: -0.0135 PMID:22244311
- LYS21: null, heterozygous diploid, competitive growth, turbidostat growth in FPM medium, Relative growth score: -0.0019 PMID:22244311
- MSC1: null, heterozygous diploid, competitive growth, turbidostat growth in FPM medium, Relative growth score: -0.0053 PMID:22244311
- NGL2: null, heterozygous diploid, competitive growth, conditions that mimic Phase II of a batch fermentation (equi PMID:24040173
- YOR1: null, heterozygous diploid, competitive growth, turbidostat growth in FPM medium, Relative growth score: -0.0054 PMID:22244311
- YKL147C: null, heterozygous diploid, competitive growth, turbidostat growth in FPM medium, Relative growth score: -0.0029 PMID:22244311
- ALA1: null, heterozygous diploid, systematic mutation set PMID:29768403
- JHD2: null, heterozygous diploid, competitive growth, turbidostat growth in FPM medium, Relative growth score: -0.0046 PMID:22244311
- BPL1: null, heterozygous diploid, systematic mutation set PMID:29768403
- NUP120: null, heterozygous diploid, competitive growth PMID:15716499
- SSC1 (Hsp70 family ATPase SSC1): null, heterozygous diploid, systematic mutation set PMID:29768403
- YSP2: null, heterozygous diploid, competitive growth, turbidostat growth in FPM medium, Relative growth score: -0.0034 PMID:22244311
- YDL221W: null, heterozygous diploid, competitive growth, turbidostat growth in FPM medium, Relative growth score: -0.0055 PMID:22244311
- DSE4: null, heterozygous diploid, competitive growth, turbidostat growth in FPM medium, Relative growth score: -0.0045 PMID:22244311
- YKU80: null, heterozygous diploid, competitive growth, turbidostat growth in FPM medium, Relative growth score: -0.0022 PMID:22244311
- MRE11 (MRX complex nuclease subunit): null, heterozygous diploid, competitive growth, conditions that mimic Phase II of a batch fermentation (equi PMID:24040173
- RAD24: null, heterozygous diploid, competitive growth, turbidostat growth in FPM medium, Relative growth score: -0.0089 PMID:22244311
- KAR1: null, heterozygous diploid, competitive growth, turbidostat growth in FPM medium, Relative growth score: -0.0049 PMID:22244311; null, heterozygous diploid, systematic mutation set PMID:29768403
- YGL140C: null, heterozygous diploid, competitive growth, turbidostat growth in FPM medium, Relative growth score: -0.0066 PMID:22244311
- SEC8: null, heterozygous diploid, systematic mutation set PMID:29768403
- DUR3: null, heterozygous diploid, competitive growth, turbidostat growth in FPM medium, Relative growth score: -0.0077 PMID:22244311
- MRP1: null, heterozygous diploid, competitive growth, turbidostat growth in FPM medium, Relative growth score: -0.0026 PMID:22244311
- EXO84: null, heterozygous diploid, competitive growth, turbidostat growth in FPM medium, Relative growth score: -0.0026 PMID:22244311; null, heterozygous diploid, systematic mutation set PMID:29768403
- RPL1A: null, heterozygous diploid, competitive growth, turbidostat growth in FPM medium, Relative growth score: -0.0048 PMID:22244311
- TCB3: null, heterozygous diploid, competitive growth, conditions that mimic Phase I of a batch fermentation (equiv PMID:24040173
- CAT5: null, heterozygous diploid, competitive growth, turbidostat growth in FPM medium, Relative growth score: -0.0089 PMID:22244311
- VPS38 (Vps38p): null, heterozygous diploid, competitive growth, turbidostat growth in FPM medium, Relative growth score: -0.0051 PMID:22244311
- MPP10: null, heterozygous diploid, systematic mutation set PMID:29768403
- CDC23: null, heterozygous diploid, systematic mutation set PMID:29768403
- PEX30: null, heterozygous diploid, competitive growth, turbidostat growth in FPM medium, Relative growth score: -0.0061 PMID:22244311
- YBR174C: null, heterozygous diploid, competitive growth, turbidostat growth in FPM medium, Relative growth score: -0.0033 PMID:22244311
- YBR096W: null, heterozygous diploid, systematic mutation set PMID:29768403
- DOT6: null, heterozygous diploid, competitive growth, turbidostat growth in FPM medium, Relative growth score: -0.0053 PMID:22244311
- AME1: null, heterozygous diploid, systematic mutation set PMID:29768403
- PAT1: null, heterozygous diploid, competitive growth, turbidostat growth in FPM medium, Relative growth score: -0.0198 PMID:22244311
- TSR2: null, heterozygous diploid, competitive growth, turbidostat growth in FPM medium, Relative growth score: -0.0031 PMID:22244311
- WRS1: null, heterozygous diploid, systematic mutation set PMID:29768403
- ENT5: null, heterozygous diploid, competitive growth, turbidostat growth in FPM medium, Relative growth score: -0.0046 PMID:22244311
- MEF1 (Mef1p): null, heterozygous diploid, competitive growth, conditions that mimic Phase I of a batch fermentation (equiv PMID:24040173
- TFG1: null, heterozygous diploid, systematic mutation set PMID:29768403
- SKN7: null, heterozygous diploid, competitive growth, turbidostat growth in FPM medium, Relative growth score: -0.0027 PMID:22244311
- SCT1: null, heterozygous diploid, competitive growth, turbidostat growth in FPM medium, Relative growth score: -0.0244 PMID:22244311
- RSC3: null, heterozygous diploid, systematic mutation set PMID:29768403
- UTP14: null, heterozygous diploid, competitive growth PMID:15716499; null, heterozygous diploid, competitive growth, turbidostat growth in FPM medium, Relative growth score: -0.0247 PMID:22244311
- MCY1: null, heterozygous diploid, competitive growth, turbidostat growth in FPM medium, Relative growth score: -0.0043 PMID:22244311
- NSA1: null, heterozygous diploid, systematic mutation set PMID:29768403
- FLC3: null, heterozygous diploid, competitive growth, turbidostat growth in FPM medium, Relative growth score: -0.0055 PMID:22244311
- PAM1: null, heterozygous diploid, competitive growth, turbidostat growth in FPM medium, Relative growth score: -0.0026 PMID:22244311
- SNF12: null, heterozygous diploid, competitive growth, turbidostat growth in FPM medium, Relative growth score: -0.0071 PMID:22244311
- PRE8: null, heterozygous diploid, competitive growth, conditions that mimic Phase I of a batch fermentation (equiv PMID:24040173; null, heterozygous diploid, systematic mutation set PMID:29768403
- SPO11: null, heterozygous diploid, competitive growth, turbidostat growth in FPM medium, Relative growth score: -0.0035 PMID:22244311; null, heterozygous diploid, competitive growth, conditions that mimic Phase I of a batch fermentation (equiv PMID:24040173
- RPS23A: null, heterozygous diploid, competitive growth PMID:15716499; null, heterozygous diploid, competitive growth, turbidostat growth in FPM medium, Relative growth score: -0.0045 PMID:22244311
- PAP1: null, heterozygous diploid, competitive growth, turbidostat growth in FPM medium, Relative growth score: -0.008 PMID:22244311; null, heterozygous diploid, systematic mutation set PMID:29768403
- RBA50: null, heterozygous diploid, competitive growth, turbidostat growth in FPM medium, Relative growth score: -0.0031 PMID:22244311; null, heterozygous diploid, systematic mutation set PMID:29768403
- RTT105: null, heterozygous diploid, systematic mutation set PMID:29768403
- FAR8: null, heterozygous diploid, competitive growth, turbidostat growth in FPM medium, Relative growth score: -0.0082 PMID:22244311
- HEM2: null, heterozygous diploid, competitive growth, turbidostat growth in FPM medium, Relative growth score: -0.0039 PMID:22244311
- SPN1: null, heterozygous diploid, competitive growth PMID:15716499; null, heterozygous diploid, systematic mutation set PMID:29768403
- SLN1: null, heterozygous diploid, systematic mutation set PMID:29768403
- YOL046C: null, heterozygous diploid, competitive growth, turbidostat growth in FPM medium, Relative growth score: -0.0063 PMID:22244311
- PBA1: null, heterozygous diploid, competitive growth, turbidostat growth in FPM medium, Relative growth score: -0.0035 PMID:22244311
- RPL15A: null, heterozygous diploid, competitive growth, turbidostat growth in FPM medium, Relative growth score: -0.0096 PMID:22244311
- TDH3: null, heterozygous diploid, competitive growth, turbidostat growth in FPM medium, Relative growth score: -0.0041 PMID:22244311
- ASK1: null, heterozygous diploid, competitive growth, turbidostat growth in FPM medium, Relative growth score: -0.004 PMID:22244311; null, heterozygous diploid, systematic mutation set PMID:29768403
- MAC1: null, heterozygous diploid, competitive growth, turbidostat growth in FPM medium, Relative growth score: -0.006 PMID:22244311
- NUP192: null, heterozygous diploid, systematic mutation set PMID:29768403
- YBL077W: null, heterozygous diploid, competitive growth, turbidostat growth in FPM medium, Relative growth score: -0.0042 PMID:22244311; null, heterozygous diploid, systematic mutation set PMID:29768403
- ISF1: null, heterozygous diploid, competitive growth, turbidostat growth in FPM medium, Relative growth score: -0.0276 PMID:22244311
- UTP22: null, heterozygous diploid, competitive growth, turbidostat growth in FPM medium, Relative growth score: -0.0035 PMID:22244311; null, heterozygous diploid, systematic mutation set PMID:29768403
- MCM1: null, heterozygous diploid, competitive growth, turbidostat growth in FPM medium, Relative growth score: -0.0041 PMID:22244311
- APC4: null, heterozygous diploid, systematic mutation set PMID:29768403
- TMA19: null, heterozygous diploid, competitive growth, turbidostat growth in FPM medium, Relative growth score: -0.0055 PMID:22244311
- SKP1: null, heterozygous diploid, systematic mutation set PMID:29768403
- YMR007W (uncharacterized protein): null, heterozygous diploid, competitive growth, turbidostat growth in FPM medium, Relative growth score: -0.0099 PMID:22244311
- NUP85: null, heterozygous diploid, systematic mutation set PMID:29768403
- LRP1: null, heterozygous diploid, competitive growth PMID:15716499; null, heterozygous diploid, competitive growth, turbidostat growth in FPM medium, Relative growth score: -0.0106 PMID:22244311
- RRP43 (exosome non-catalytic core subunit RRP43): null, heterozygous diploid, competitive growth PMID:15716499; null, heterozygous diploid, competitive growth, turbidostat growth in FPM medium, Relative growth score: -0.0129 PMID:22244311; null, heterozygous diploid, systematic mutation set PMID:29768403
- JAC1: null, heterozygous diploid, systematic mutation set PMID:29768403
- FUS2: null, heterozygous diploid, competitive growth, turbidostat growth in FPM medium, Relative growth score: -0.0054 PMID:22244311
- GAB1: null, heterozygous diploid, systematic mutation set PMID:29768403
- CDC9: null, heterozygous diploid, competitive growth, turbidostat growth in FPM medium, Relative growth score: -0.0048 PMID:22244311; null, heterozygous diploid, systematic mutation set PMID:29768403
- YIH1: null, heterozygous diploid, competitive growth, turbidostat growth in FPM medium, Relative growth score: -0.0153 PMID:22244311
- YLR001C: null, heterozygous diploid, competitive growth, turbidostat growth in FPM medium, Relative growth score: -0.0024 PMID:22244311
- ALG3: null, heterozygous diploid, competitive growth, turbidostat growth in FPM medium, Relative growth score: -0.0057 PMID:22244311
- RPN13: null, heterozygous diploid, competitive growth, turbidostat growth in FPM medium, Relative growth score: -0.0068 PMID:22244311
- YLR379W: null, heterozygous diploid, competitive growth, turbidostat growth in FPM medium, Relative growth score: -0.0069 PMID:22244311; null, heterozygous diploid, systematic mutation set PMID:29768403
- PSK2 (serine/threonine protein kinase PSK2): null, heterozygous diploid, competitive growth, turbidostat growth in FPM medium, Relative growth score: -0.0061 PMID:22244311
- SKY1: null, heterozygous diploid, competitive growth, conditions that mimic Phase I of a batch fermentation (equiv PMID:24040173
- YIL163C: null, heterozygous diploid, competitive growth, turbidostat growth in FPM medium, Relative growth score: -0.003 PMID:22244311
- VID27: null, heterozygous diploid, competitive growth, turbidostat growth in FPM medium, Relative growth score: -0.0083 PMID:22244311
- HOS1: null, heterozygous diploid, competitive growth, turbidostat growth in FPM medium, Relative growth score: -0.0068 PMID:22244311; null, heterozygous diploid, competitive growth, conditions that mimic Phase I of a batch fermentation (equiv PMID:24040173
- YCK1 (serine/threonine protein kinase YCK1): null, heterozygous diploid, competitive growth, turbidostat growth in FPM medium, Relative growth score: -0.0068 PMID:22244311
- MAG1: null, heterozygous diploid, competitive growth, turbidostat growth in FPM medium, Relative growth score: -0.0046 PMID:22244311
- QNS1: null, heterozygous diploid, systematic mutation set PMID:29768403
- ILM1: null, heterozygous diploid, competitive growth, turbidostat growth in FPM medium, Relative growth score: -0.0028 PMID:22244311
- LSM2: null, heterozygous diploid, competitive growth, turbidostat growth in FPM medium, Relative growth score: -0.0232 PMID:22244311; null, heterozygous diploid, systematic mutation set PMID:29768403
- PRT1: null, heterozygous diploid, systematic mutation set PMID:29768403
- GCD1: null, heterozygous diploid, systematic mutation set PMID:29768403
- IDH1: null, heterozygous diploid, competitive growth, turbidostat growth in FPM medium, Relative growth score: -0.0102 PMID:22244311
- NDE2: null, heterozygous diploid, competitive growth, turbidostat growth in FPM medium, Relative growth score: -0.0023 PMID:22244311
- DAL81: null, heterozygous diploid, competitive growth, turbidostat growth in FPM medium, Relative growth score: -0.0024 PMID:22244311
- PRP39: null, heterozygous diploid, competitive growth, conditions that mimic Phase I of a batch fermentation (equiv PMID:24040173
- YGR226C: null, heterozygous diploid, competitive growth, turbidostat growth in FPM medium, Relative growth score: -0.0051 PMID:22244311
- MET17: null, heterozygous diploid, competitive growth, turbidostat growth in FPM medium, Relative growth score: -0.0043 PMID:22244311
- HSL7: null, heterozygous diploid, competitive growth PMID:15716499; null, heterozygous diploid, competitive growth, turbidostat growth in FPM medium, Relative growth score: -0.0179 PMID:22244311
- PCA1: null, heterozygous diploid, competitive growth, turbidostat growth in FPM medium, Relative growth score: -0.021 PMID:22244311
- YIA6: null, heterozygous diploid, competitive growth, turbidostat growth in FPM medium, Relative growth score: -0.0046 PMID:22244311
- URH1: null, heterozygous diploid, competitive growth, turbidostat growth in FPM medium, Relative growth score: -0.0032 PMID:22244311
- CIA2: null, heterozygous diploid, systematic mutation set PMID:29768403
- BRE1: null, heterozygous diploid, competitive growth, turbidostat growth in FPM medium, Relative growth score: -0.0092 PMID:22244311
- RIB1: null, heterozygous diploid, competitive growth, turbidostat growth in FPM medium, Relative growth score: -0.0091 PMID:22244311
- CHS1: null, heterozygous diploid, competitive growth, turbidostat growth in FPM medium, Relative growth score: -0.0036 PMID:22244311
